Organism: Homo sapiens
Source: Harmonizome dataset GeneRIF Biological Term Annotations
Set type: biological term
Association: gene-biological term associations from literature-supported statements describing functions of genes
Measurement: association by literature curation

Genes (47):
ADAMTS13, ADIPOQ, ANPEP, APOH, ARHGEF7, ARSA, ATL1, ATP2A2, BAX, CCN1, CD14, CD55, CDYL, CHRNA5, COMMD1, CR1, ELANE, ERLIN1, ERLIN2, F8, FANCC, FCGR1A, FCGR2B, FOXP3, GIT2,
HP, HSPA2, KIAA1328, MYRIP, NCR1, NFKB1, PDIA3, PON1, PPP1R9B, PROS1, RAB27A, REL, SF3B2, SFTPD, SMC3, SPAM1, SRC, SYK, TSHR, TWNK, VTN, VWF

Gene list: multimeric
